Organism: Bos taurus
Source: Gene Ontology annotations
Aspect: biological process
Evidence codes: IBA biological aspect of ancestor

Genes annotated directly (1):
- RNASEH2A (ribonuclease H2 subunit A): involved in, IBA

GO term: ribonucleotide excision repair
The pathway by which a ribonucleotide is removed from DNA and replaced by a deoxyribonucleotide. The ribonucleotide is incised by RNase H2, and further excised by an endonuclease. The resulting 1 nt gap is then repaired by DNA polymerase and DNA ligase.
Identifier: GO:1990516
Parent terms: is a mismatch repair involved in maintenance of fidelity involved in DNA-dependent DNA replication
